Organism: Homo sapiens
Source: Human Phenotype Ontology gene annotations

Genes with this phenotype in their diseases (1):
- PEX12 (peroxisomal biogenesis factor 12): peroxisome biogenesis disorder type 3B (OMIM:266510)

Phenotype: Elevated urine trihydroxycholestanoic acid level
Presence of trihydroxycholestanoic acid in the urine. Trihydroxycholestanoic acid is an intermediate in the biosynthesis of cholic acid. Elevated plasma levels of trihydroxycholestanoic acid have been found in patients with Zellweger syndrome.
Identifier: HP:6000393
Synonyms: Elevated urine THCA level; Elevated urine trihydroxycoprostanic acid level
Parent terms: is a Abnormal urine carbohydrate level
